Stuart factor deficiency congenital
Homo sapiens, Enrichr library Rare Diseases AutoRIF ARCHS4 Predictions

Set type: genes associated with a disease
Resource: https://amp.pharm.mssm.edu/geneshot/

Genes (200):
A1BG, A1CF, A2M, AADAC, ABCB11, ABCC6, ABCG5, ABCG8, ACOX2, ACSM2A, ACSM2B, ACSM5, ADH1A, ADH1C, ADH4, ADH6, AFM, AGT, AGXT, AKR1C4, AKR7A3, ALB, ALDH2, ALDH4A1, AMBP,
ANG, ANGPTL3, AOX1, APCS, APOA5, APOC1, APOC2, APOC3, APOC4-APOC2, APOF, APOH, ARG1, ARHGEF10L, ASGR1, ASGR2, ATRN, AZGP1, BAAT, BHMT2, C1orf115, C1R, C1RL, C1S, C2, C3,
C3P1, C4A, C4B, C4BPA, C5, C6, C8A, C8B, C9, CFB, CFH, CFHR2, CFHR3, CFHR4, CFHR5, CFI, CLMN, CP, CPB2, CYP2C18, CYP2C8, CYP2C9, CYP2D6, CYP2E1, CYP4A11,
CYP4A22, CYP4F12, CYP4F2, CYP8B1, DPYS, ECHDC2, EHHADH, ENTPD5, EPHX1, EPHX2, F11, F12, F13B, F2, F9, FGA, FGB, FGG, FGL1, FMO3, FMO5, FTCD, G6PC1, GC, GCG,
GCKR, GJB1, GLYAT, GLYCTK, GNMT, GSTA1, GYS2, H6PD, HAO1, HAO2, HGD, HGFAC, HNF4A, HP, HPD, HPN, HPR, HPX, HSD17B6, INHBC, ITIH1, ITIH3, ITIH4, KIAA1671, KNG1,
LPA, MAOB, MASP2, MAT1A, MBL2, MLXIPL, MST1, MST1P2, MTARC2, MTND4P20, MYORG, NR1H4, NR1I2, ORM1, ORM2, OTC, PAH, PBLD, PCK1, PGLYRP2, PLG, PLGLB2, PLXNB1, PON1, POR,
PROC, PRODH2, PROS1, RBP4, RGN, RNASE4, RNF128, RP11-903H12.5, RP4-608O15.3, RP5-966M1.6, SAA4, SARDH, SCARB2, SDS, SEC16B, SELENOP, SERPINA1, SERPINA10, SERPINA3, SERPINA4, SERPINC1, SERPIND1, SERPINF2, SERPING1, SLC17A4,
SLC22A1, SLC22A23, SLC22A7, SLC25A47, SLC28A1, SLC2A2, SLC38A3, SLC38A4, SLC7A2, SLCO1B1, TDO2, TF, TM4SF4, TMEM176A, TMEM176B, TMPRSS6, TMT1A, UGT1A1, UGT1A4, UGT2B10, UGT2B4, UGT2B7, UROC1, VTN, ZSWIM8
